Sex-limited expression
Homo sapiens, Human Phenotype Ontology gene annotations

Sex limitation is used to refer to a monogenic trait linked to an autosomal locus in which the phenotypic effects of allelic differences are expressed only in one sex.

Identifier: HP:0001470
Parent terms: is a Inheritance qualifier
Child terms with annotated genes: Female-limited expression (1)

Genes with this phenotype in their diseases (3):
- FIGLA (folliculogenesis specific bHLH transcription factor): premature ovarian failure 6 (OMIM:612310)
- LHCGR (luteinizing hormone/choriogonadotropin receptor): familial male-limited precocious puberty (OMIM:176410)
- NR5A1 (nuclear receptor subfamily 5 group A member 1): premature ovarian failure 7 (OMIM:612964); 46,XY sex reversal 3 (OMIM:612965)

Further genes annotated to more specific terms (1):
POF1B
